Copper Sulfate
Homo sapiens, Harmonizome dataset CTD Gene-Chemical Interactions

Link: http://ctdbase.org/detail.go?type=chem&acc=D019327
Set type: chemical
Association: gene-chemical associations by manual literature curation
Measurement: association by literature curation

Genes (44):
AQP3 MT-CO1 BCL2 PRNP ATP7B CASP8 SLC31A2 FOXO4 PON1 CASP3 TRPV1 NFE2L2 MAPK3 MAP2K1 SOD1 AKT1 GNAS CASP9 JUN CDKN1A CYP1A1 TH SOD2 TP53 ATF2
STAT1 STAT3 MAPK1 AR CD83 ELK1 TRPM5 CNTF CP CXCL8 FOXO1 ACTB SLC31A1 EGFR TNF CCS SP1 BID MAP2K2
